Organism: Arabidopsis thaliana
Source: AGRIS AtRegNet

Confirmed direct targets, PMID 25533953 (2):
AT5G60720, AT3G23090

Transcription factor: HAT22 (AT4G37790)
